mesenchymal to epithelial transition
Homo sapiens, miEAA, miRPathDB GO Biological process mature

microRNAs (3):
hsa-miR-223-3p, hsa-miR-199a-5p, hsa-miR-34c-3p
